Relations of Homo sapiens SLC5A4 in MSigDB transcription factor motif sets, through Pathway Commons

SLC5A4 has its expression controlled by HNF1A.